regulation of catecholamine metabolic process
Homo sapiens, Harmonizome dataset GO Biological Process Annotations 2015

Any process that modulates the frequency, rate or extent of the chemical reactions and pathways involving catecholamines. (Gene Ontology, GO_0042069)

Link: http://amigo.geneontology.org/amigo/term/GO:0042069
Set type: biological process

Genes (15):
- CHRNB2 (cholinergic receptor nicotinic beta 2 subunit)
- COMT (catechol-O-methyltransferase)
- DRD1 (dopamine receptor D1)
- DRD4 (dopamine receptor D4)
- GPR37 (G protein-coupled receptor 37)
- HPRT1 (hypoxanthine phosphoribosyltransferase 1)
- HTR1A (5-hydroxytryptamine receptor 1A)
- MAOB (monoamine oxidase B)
- NR4A2 (nuclear receptor subfamily 4 group A member 2)
- PARK7 (Parkinsonism associated deglycase)
- PDE1B (phosphodiesterase 1B)
- PNKD (PNKD metallo-beta-lactamase domain containing)
- SLC6A3 (solute carrier family 6 member 3)
- SNCA (synuclein alpha)
- TACR3 (tachykinin receptor 3)
